Organism: Homo sapiens
Source: Harmonizome dataset DisGeNET Gene-Disease Associations
Set type: disease
Association: gene-disease associations curated from genetic association studies
Measurement: genetic association by data aggregation from genome-wide association and other genetic association studies

Genes (41):
MGMT RASSF7 TERT COL17A1 TP53 CDKN2B CDK6 EDNRB CDKN2A IGF2 RPP14 PALB2 SUB1 IFNA2 MITF CHD5 EBF3 POT1 ASIP SF3B6 NRAS LAMTOR2 CDK4 MC1R S100A4
IFNA1 HRAS BRAF CDK2 IFNA13 RPA2 OCA2 MDM2 TERF2IP IFNA17 BCL2 RHCE ACD CDK2AP2 S100A9 BAP1

Gene set: Hereditary Melanoma
Link: https://www.disgenet.org/browser/0/1/0/C1512419
